Organism: Rattus norvegicus
Source: Gene Ontology annotations (part 2 of 2)
Aspect: molecular function
Further genes annotated only to more specific terms: 414
Evidence codes: EXP inferred from experiment; IBA biological aspect of ancestor; IDA direct assay; IEA electronic annotation; IMP mutant phenotype; IPI physical interaction; ISO sequence orthology; ISS sequence or structural similarity; TAS traceable author statement

Genes annotated directly, continued:
- Amelx: enables, IDA PMID:16674699; IEA; ISO
- Pard3: enables, IPI with Pard3 PMID:23643951
- Sh2b2: enables, IPI with Sh2b2 PMID:16824542
- Myh6: enables, IPI with UniProtKB:P02563 PMID:22728135; IPI with Myh6 PMID:3693405; IEA
- Crp: enables, IPI with Crp PMID:1737750; ISO
- Tpm2: enables, IDA PMID:22812662; IDA PMID:7568216; ISO
- Anxa1: enables, IPI with Anxa1 PMID:20655937; IPI with Anxa1 PMID:8335093
- Pfkl: enables, IPI with Pfkl PMID:2931076; IEA; ISO
- Ptk2: enables, IPI with Ptk2 (occurs in focal adhesion) PMID:24480479
- Bak1: enables, IPI with Bak1 PMID:12454021; IEA; ISO
- Usp7: enables, IPI with Usp7 PMID:16111684
- Ahcy: enables, IDA PMID:2910349; ISO
- Plvap: enables, IPI with Plvap PMID:10366592
- Tef: enables, IPI with Tef PMID:1916262
- Gss: enables, IPI with Gss PMID:7862666; ISO
- Lgals1: enables, IPI with Lgals1 PMID:10814697
- Rbpms: enables, IMP PMID:37548402
- Nme2: enables, IPI with Nme2 PMID:1316152; ISO
- Gja3: enables, IDA PMID:9151687
- Tgfb2: enables, IPI with Tgfb2 PMID:18406405
- Fasn: enables, IPI with Fasn PMID:10206962; IPI with Fasn PMID:11248039; IPI with Fasn PMID:15711565; IPI with Fasn PMID:19151726; 1 more
- Ntm: enables, IDA PMID:9801370
- Pafah1b2: enables, IPI with Pafah1b2 PMID:9660828
- Otc: enables, IPI with Otc PMID:2290837
- Prkg1 (protein kinase cGMP-dependent 1): enables, IPI with Prkg1 PMID:23454089; ISO
- Ctps2: enables, IBA; ISO
- Aqp11: enables, IPI with Aqp11 PMID:16650285
- Id1: enables, IPI with Id1 PMID:8106493
- Cabp1 (calcium binding protein 1): enables, IPI with Cabp1 PMID:20236386
- Trhr: enables, IPI with Trhr PMID:12023974
- Cd28: enables, IPI with Cd28 PMID:7730618
- Scarb1: enables, IPI with Scarb1 PMID:14657200
- S100b: enables, IPI with S100b PMID:18949447; IEA; ISO
- Sgta: enables, IDA PMID:12878599; IEA; ISO
- Bmp2: enables, IPI with Bmp2 PMID:12871556
- Hnf1b: enables, IPI with Hnf1b PMID:1673926; ISO
- Rnf4: enables, IPI with Rnf4 PMID:21857666; ISO
- Renbp: enables, IPI with Renbp PMID:11726282; IMP PMID:11926999; IDA PMID:17234101; ISO
- Slc16a1: enables, IPI with Slc16a1 PMID:19473976
- A2m: enables, IPI with A2m PMID:94834
- Aga: enables, IDA PMID:2775174
- Aldh2: enables, IDA PMID:1898068
- Slc26a5: enables, IPI with Slc26a5 PMID:17998209; IPI with Slc26a5 PMID:18073211
- Aldh1a7: enables, IPI with Aldh1a7 PMID:10998257
- Eno2: enables, IPI with Eno2 PMID:7086434; IPI with Eno2 PMID:990313
- Adss1: enables, IPI with Adss1 PMID:18452
- Qdpr: enables, IPI with Qdpr PMID:1631094
- Entpd1: enables, IPI with Entpd1 PMID:12694193
- Nampt: enables, IDA PMID:16901503; IEA; ISO
- Clic6: enables, IPI with Clic6 PMID:14499480
- Gchfr: enables, IDA PMID:11580249
- Sdc4: enables, IPI with Sdc4 PMID:12571249; IPI with Sdc4 PMID:26601939; IEA; ISO
- Vtn: enables, IDA PMID:17369286
- Dync1li2: enables, IPI with Dync1li2 PMID:10893222
- Ntsr2: enables, IPI with Ntsr2 PMID:17188644
- Git1: enables, IPI with Git1 PMID:15212761
- Maob: enables, IPI with Maob PMID:18198902
- Reg3b: enables, IPI with Reg3b PMID:11278730; ISO
- Nell2: enables, IPI with Nell2 PMID:10548494; ISO
- Sqstm1: enables, IPI with Sqstm1 PMID:12431995; IEA; ISO
- Gja8: enables, IPI with Gja8 PMID:16123426
- Dcc: enables, IPI with Dcc PMID:18585357
- Nlgn1: enables, IPI with Nlgn1 PMID:19730411
- Npm2: enables, IPI with Npm2 PMID:8611572

Genes annotated directly: enables, ISO (977):
Trpm4, Xbp1, Acvr2a, Marcks, Chl1, Crlf3, Mat2a, Zbtb26, Uba3, Ikzf4, Tasp1, B4galt1, Usp15, Dab2ip, Lyar, Esr1, Togaram1, Gstz1, Ssbp1, Gbp1, Mkrn3, Cd53, Prpsap1, Izumo1, Tmcc1,
Sec13, Mcoln1, Map3k5, Vegfd, Tpp2, Pcdha8, Aqp3, Mapre1, Plpp4, Gbp3, Zmat4, Pacsin2, Cd209d, Tmem43, Cst3, Zp3, Eif2ak2, Erbb3, Sh3glb2, Banf2, Pcbd2, Smad2, Napepld, Nif3l1, Dcxr,
Morc2, Psme2, Rpe, Srgap2, Ddx39a, Tek, Brca2, Col18a1, Pacsin1, Adra1d, Zfy1, Atp6v1c2, Nbl1, Puf60, Vps4b, Ywhae, Scyl3, Ikbkb, Ezr, Gypa, Gsta4, Psme3, Pdia3, Olr1, Mri1,
Tcerg1, Bax, Ache, Aldh4a1, LOC134483627, Insr, Fus, Shc1, Ampd2, Me1, Cd3d, mt-Nd4, Rxrg, Hprt1, Csrp3, Dlk2, Stat6, Tnfsf14, Rbm10, Ager, Coro1b, Mcidas, Syt9, Cd226, Aldoa,
Rxrb, Siral1, Htr2c, Klhl2, Rasgrp1, Piezo1, Robo1, Nrbp1, Ikzf2, Srrm4, Baiap2l2, Fbp2, Mief1, Rbmy1j, Hexim1, Atxn1, Kcnip2, Tars1, Atf2, Nmi, Defa31, Apba2, Cep290, Smug1, Cfh,
Kctd6, Pcdhac2, Pcdha1, Cmya5, Tnnt2, Gjc3, Slc9a6, Rassf5, Csnk2b, Rela, Apcs, Ccdc66, Aox1, Eid2b, Fgfr1op2, Gars1, Klhl12, Kdr, Prps2, Crmp1, Gle1, Slc27a1, Gata3, Amot, Nisch,
Fhl2, Thap1, E2f8, Hvcn1, Nr3c1, Pcdha10, Kash5, Mafg, Ftl1, Nlrp3, Hnrnpa2b1, C1h10orf88, Prdx3, Braf, P4ha1, Psmd4, Mff, Asl, Fgfr2, Shfl, Clec7a, Mcm6, Hnrnph1, Des, Robo2,
Hook1, Ccr5, Zdhhc17, Bhlha15, Banp, Rest, Bcl2l2, Zbtb21, Ighmbp2, Actg1, Plec, H2bcl2, Best1, Tcf4, Stat1, Sst, Pcdha3, Esrrg, Arid5a, Hsd17b14, Cdc42, Cd8a, Nrn1, Nectin2, Ist1,
Pcbd1, Aqp1, Lce1m, Pcdha2, Slit2, Srm, Casp9, Sema4d, Kctd7, Acaca, Hsf2, Dyrk1a, Umps, Trim41, Gimap7, Litaf, Tgm1, Ahcyl1, H2bc12l1, Col25a1, Dpep1, Maged1, Oxsr1, Prpsap2, Mgst3,
Hexim2, Rbm45, Prtg, Slk, Pla2g6, Sdc1, Lyz2, Als2, Acyp2, Akr7a3, Trip10, Ddi2, Ly6g6c, Asmt, Khk, Slamf6, Fgl1, Bhlhe22, Vsir, Has1, Trim62, Cep104, Kifc3, Mid1ip1, Nherf2,
Dbi, Esyt1, Deup1, Grb7, Lcp1, Ctbp2, Spatc1l, Pip4k2c, Ccl3, Rasef, Tlr8, Tnfsf11, Ubqln1, Ahr, Cbr2, Btbd3, Terf1, Smg9, Esyt2, Esam, Pdgfa, Zbed4, Arhgap4, Mep1b, Slc9b2,
Dgkh, Cchcr1, Rab3il1, Tra2b, Sdc3, Cd300lf, Pcdhac1, Rpl7, Map1s, Micu1, Rassf1, Casp1, Capn8, Mapk1, Gcc2, Safb2, Nudt5, Traip, Hjurp, Hgf, Cep70, Bag6, Leprotl1, Lmna, Rad50,
Plekha4, Lce1e, Apeh, Golga2, Commd1, Psma7, Pdcd6ip, Septin7, Hook2, Masp1, Hist1h2bq, Sbf2, Zp4, Calhm2, Sub1, Bcl2l1, Gkap1, Padi4, Gls, Rpl22, Hars1, Cavin1, Pcdha11, Cbll1, Mre11,
Hcn4, Creb5, Pdgfb, Mavs, Myo6, Gdf7, Slc26a9, Zfp446, Cog4, Pcdha5, Zkscan4, Slc4a4, Sat1, Hmox1, Rbbp8, Cbx1, Dapk2, Fas, Ltbr, Psap, Ube2g2, Slamf7, Actg1l1, Zhx2, Kctd1,
Smim3, Mtss1, C1qtnf6, Fam161a, Tpsab1, Akt1, H2bc18, Lepr, Dapk1, Ccdc91, Trim39, Qprt, LOC100360087, Phf1, Mapk3, Cldn10, Pcdha9, Creb3l3, Casr, Taf10, Myrf, Tnfsf10, Actb, Spopl, Pou3f2,
Sp100, Snx2, Suds3, Sri, Pcdha12, Twist1, Erbb2, Abi2, Selenok, Stim1, Htt, C1ql3, Dpy30, Ywhaz, Cdh9, Grhl2, Cd3e, Panx1, L1cam, Noxa1, Prmt8, Htra1, Micall1, Klrk1, Spata18,
Zbtb32, Smpd3, C1qb, Blmh, Thap7, Spag9, Hcfc1, Shtn1, Ndel1, Gpr62, Flt3lg, Nme1, Ncam2, Mif, Bcl2, Cdh23, Pik3cg, Vil1, Naf1, Nfil3, Camk2d, Birc5, Stk10, H2bc14, Cby1,
Ccdc92, C1qtnf2, Ins2, Gmcl1, Atad3a, Orai1, Cbx5, Rasal3, Hgs, Cav1, Amd1, Olig2, Met, Whrn, Rnf8, Ctbp1, Ppcdc, Hist1h2bo, Kif5b, Cdh2, Omg, H2bc12, Xiap, Nt5e, Ier5,
Ghsr, Vdac1, Ddit3, Accsl, Derl1, Mvp, Vwf, Mad2l1, Ankrd11, Syt11, Rps19, Gp1bb, Prrt1, Esd, Smarcb1, Oplah, Flnb, Hoxa1, Zfyve26, Zp2, Eng, Cercam, Tenm4, Casp6, Gstm5l,
Rbmx, Uhrf1, Tlr4, Pip, Ptpre, Trim5, Foxp4, Abcg2, Pycr1, Decr1, Plk1, Itpa, Padi3, Clcnka, Ctse, Grb10, Mcoln2, Unc45a, Dynlrb1, Ugp2, Keap1, Epor, Twnk, Thrsp, Tnip1,
C1s, Tnc, Gbp2, Pcdhb8, Kdm1a, Trim3, Masp2, Zfp113, Gas7, Apba1, Foxp2, Cep83, Alcam, Aqp5, Ly6g5c, Akirin2, Tenm3, Nrp2, Stat4, Cpne1, Cd69, Plp1, Pts, Ttn, Apoh,
Slc30a2, Tmem86b, Adrb2, Mnt, Tmem190, Tcf3, Ttk, Dnal4, Agxt, Cldn2, Zfyve27, Tsn, Atm, Cxadr, H2bc27, Slamf8, Hdac4, Zfp618, H2bcl1, Bcl2l10, Dgat1, Ropn1, Nutf2, Apobec2, Prkra,
Isca2, Recql5, Prf1, Gadd45g, Sdsl, Atf6, Kcnk4, Taf1d, Il34, Ikzf1, Mybpc3, Aplp2, C1qtnf1, Sarm1, Il6st, Lce1b, Rhot1, Has3, Rhcg, Zbp1, Wls, Cryz, Timeless, Smad1, Syt10,
Prdx4, Csnk2a1, Cysrt1, Il6, Prc1, C1r, Prps1, Tenm1, Trim69, Pbld1, Klrb1b, Tmpo, Ets1, Chmp3, Hnrnpk, Ercc4, Drd4, Tsc22d1, Stat5b, Rtraf, Cdh8, Paics, Mmaa, B2m, Sat2,
Mmp9, Camk2g, Jmjd6, Dffb, Ikbke, Mx1, Cdyl, Stat2, Rbck1, Ahnak, Chek2, Armc9, Ccnb1ip1, Nfkbia, Acot7, Spop, Cd276, Cd3g, Vim, Drc12, Frs3, Babam1, Oga, Aldh5a1, Slc26a6,
Tarbp2, Tnk2, Col7a1, Tlr2, Poc5, Coil, Zrsr2, Septin2, Necab2, Fsbp, Sirt1, Hmg20a, H2bc21, Ikbkg, Sorbs2, Cap2, F11, Necab1, Ifi27, Ethe1, Nol3, Pitx2, Pef1, Ugt1a9, Card9,
Vps41, Pgr, Homer3, Bst2, Prpf6, Serpinc1, Pten, Pstpip1, Dynlt1, Smurf2, Gale, Cadm1, Prrc1, Pcdha13, Trim50, Cdh13, Rrm2, Stom, Rcan1, Pc, Mocs2, Rab11fip3, Sncaip, Kcnh2, Rnaseh1,
Park7, Crtam, Tp53, Tjp2, Muc20, Dcps, Ggps1, Runx1t1, Tp73, Hnrnpc, Rufy1, Fth1, Cd2ap, Fam98b, Cspp1, Ssna1, Casc3, Apcdd1, Enpp1, Or1d2, Matr3-ps2, Gnpnat1, Hmgxb4, Olfm1, Esco1,
RT1-M3-1, Septin3, Rgs19, Raf1, Tprg1l, Kras, Drg1, Nr4a1, Raly, Brca1, Gcg, Polq, Apc, Gjb1, Abcb7, Steap3, Nup153, S100a7a, Vegfb, Flnc, Lmo2, Stk26, Cbx3, Pcyt1b, Hint3,
Ripor2, Mrap, Trim23, Mefv, Nanog, Zfp24, Fhit, Spata13, Rnasel, Per2, Rack1, Impa1, Rad18, Soat1, Fnbp1, Eif2b1, Nup35, Grb2, Dgkd, Jam3, Chka, Cryzl1, Zbtb2, Hscb, Mtor,
Khdrbs3, Gmeb2, Psmc3, Pcdha7, Agtrap, Rxra, Wwox, Cggbp1, Nucleolin, Ifit3, Dapk3, Ccl5, Ly6g6d, Slc13a5, Lck, Anxa4, Smarca4, Mcu, Nmral1, Apoc2, Ralyl, Uap1, Sox13, Capn3, Skil,
Egfr, Arl6ip4, Plekha8, Fkbp6, Tff3, Clip1, Dctd, Pou2f1, Slc25a12, Acy3, Ltc4s, Foxc2, Syn2, H2bc6, Accs, Trim8, Hmbox1, Cryba1, Prpf19, Nme4, Cfhr1, Dctn2, Caskin1, Tnfaip8l1, Kdm5c,
Tor1b, Lrrk1, Tuba1a, Tle1, Ggn, Amotl2, Ulk1, Zfp647, Tlnrd1, Ush2a, Myc, Ofd1, Nfe2, Clk3, Pnp, Sh3gl1, Impdh1, Camk2b, Tbl1x, Ccl4, Alb, Kctd10, L3mbtl1, Gjb2, Pibf1,
Apoa1, Cth, Arid3a, Flt1, Anxa2, Ldlr, Ficd, Hsp90ab1, Tp53bp2, Adamtsl4, Ly6g5b, Pparg, Col1a2, Grip1, Sp4, Pcsk1, H2bc8, Pde9a, Sema6a, Syt3, Clk2, Mid2, Hnrnpa1, Acy1, Sil1,
Rad51, Dnm3, Mlkl, Cisd1, Septin4, Camk2a, Phb2, Sh3glb1, Fcer1g, Fgfr1, Cert1, Lcn1, Gbp5, Ptx3, Lce1f, Traf6, Matr3, Tpd52, Rab9a, Chmp4b, Sfrp1, Sfn, Slc31a1, Npr2, Desi1,
Fkbp1a, Gfod1, Nqo1, Chmp1b, Dync1h1, Gabrb3, Stx2, Cpap, Aldob, Diaph1, Kctd21, Uxs1, Prdx5, Dpysl2, Zfp496, Atg101, Tradd, Mesd, Aicda, Thg1l, Mapt, Ctnna2, Tra2a, H2bc3, Ahi1,
Cdc5l, Dnajb6, Fabp5, Col2a1, Paxx, Ncr3, Kif7, Cby2, Myo5a, Tpd52l1, Tenm2, Khdc1b, Clcc1, Pycr3, Pml, Ik, Fmr1, Colec11, Htr3a, Fn1, Fgfr3, Mcemp1, Igf1r, Ampd1, Btbd1,
Thoc1, C1qtnf7, Septin5, Anxa6, Hsf1, Tcl1a, Pak1, Tle5, Pcdha6, Bnipl, Foxp3, Tnfrsf10b, Rnf135, Smn1, Kctd13, Gipc1, Kcnk16, Sohlh2, Tfap2a, Gpsm2, Bag2, Nudt16, Arl6ip1, Kctd12, Gbp4,
Cd247, Sigmar1, Skp2, Srsf11, Cnr1, Tlr3, Ccnc, Notch3, Ripk3, Serpina1, Stk3, Rrm1, Tlk2, Tnn, Tmcc3, Abcd1, Nherf1, Ugdh, Samd11, Cd38, Mdfi, Ddx39b, Fkrp, Map2k6, Sh3bp4,
Syt6, Chaf1a

Genes annotated directly: enables, IEA; ISO (591):
Abcb10 Abcd4 Abi3 Acacb Ace2 Acp3 Actn2 Actn3 Adamts5 Adipor1 Adipor2 Adora2a Afg2b Aggf1 Agr2 Aim2 Aire Alad Alas1 Aldh18a1 Alk Amfr Amotl1 Angptl7 Ano1
Ano2 Ano6 Apip Aplp1 Apoa4 App Appl1 Appl2 Arfip2 Arrdc1 Asgr1 Ass1 Atf1 Atf3 Atf4 Atg16l1 Bacc1 Baiap2 Bbox1 Bccip Bche Bcl6 Becn1 Bex3 Bin1
Birc2 Blm Bltp3a Bmp1 Bnip3l Boll Borcs6 Brap Bri3 Brk1 Btk C1ql2 C1ql4 C1qtnf3 C1qtnf5 C1qtnf9 C5h1orf50 Calca Calhm1 Cars1 Casp2 Casp8 Casp8ap2 Castor1 Castor2
Cat Cbln1 Cbs Ccdc125 Ccdc6 Cct7 Cd300lb Cd4 Cd6 Cd79a Cd79b Cd84 Cda Cdh1 Cdr2l Cebpb Cebpd Cenpc Cep135 Cep20 Cep55 Cep57l1 Cep72 Cep85 Cgas
Chmp1a Cideb Clcn5 Col1a1 Coro1a Creb1 Creb3 Crebzf Crkl Cryab Cryba2 Cryba4 Crybb2 Csk Ctnna1 Cul3 Daam1 Dact3 Dao Dazap2 Dazl Dcp1a Dctpp1 Ddx21 Dgcr8
Dhx8 Disc1 Dlat Dmbx1 Dmc1 Dmrt1 Dmrt2 Dmrta1 Dmrta2 Dmrtc2 Dnmt3a Dnpep Dnph1 Dpp9 Drap1 Dvl1 Dvl2 Dynlt3 E2f7 Ebp Edc3 Eed Ehd1 Ehd2 Eif2ak3
Eif3f Eif3j Emg1 Emilin1 Emilin3 Emsy Epcip Epdr1 Epha4 Ephb2 Epm2a Epm2aip1 Eprs1 Eps15 Erfe Erg28 Ern1 Ewsr1 Exosc8 Fadd Fap Fbln1 Fbn1 Fbxo28 Fbxw7
Fcho2 Fech Fgf2 Fgfrl1 Fhod1 Fis1 Fkbp8 Flad1 Fos Foxj2 Foxo4 Foxp1 Fsd1 Fxr2 Fyn G6pd Gabpb2 Gdf5 Gdf6 Gfap Gfus Ghr Gipc2 Glrx3 Gltp
Gmds Gmeb1 Gopc Gpr139 Gpr151 Gpr152 Gpx4 Gramd2b Grem2 Grhl1 Grin3a Gripap1 Grm5 Gsto2 Gtpbp2 Hand1 Has2 Hcn2 Hdac5 Helt Hey1 Hey2 Hgd Hip1r Hnf1a
Hook3 Hsbp1 Hsp90aa1 Hspb8 Htr2a Htra2 Htra3 Htra4 Iah1 Iapp Icoslg Idh1 Ifi35 Ifih1 Igf2r Igfbp6 Ikzf3 Il12b Ildr1 Inca1 Inhba Irak1 Irf3 Irf5 Itga2b
Itgb3 Itln1 Jak2 Kars1 Katnal1 Kcnj2 Kcnk9 Kctd11 Kctd15 Kctd17 Kctd20 Kctd5 Kctd9 Kdm6a Kif24 Kif9 Kirrel2 Klhl7 Kmt2a L3mbtl3 Ldb1 Lect2 Lmnb2 Lnpk Lnx1
Lnx2 Lonp1 Lrp6 Lrrc41 Lrrc8a Lrrk2 Luc7l1 Lztfl1 M1ap Mad1l1 Malt1 Map3k11 Map3k13 Map3k7 Mapre2 Mapre3 Mbd2 Mbip Mcm10 Mcph1 Mdm2 Mgst2 Mid1 Mif4gd Mipol1
Mis18a Mitd1 Mixl1 Mkln1 Mlycd Mmut Mns1 Mon2 Mpc2 Mpzl1 Mrap2 Mrm3 Ms4a1 Msi1 Msi2 Mtmr2 Mtpap Mul1 Mycbp2 Myd88 Myom1 Myom3 Nab2 Naxe Ndc80
Nde1 Nectin1 Nectin3 Nectin4 Nefl Nfe2l1 Nkapd1 Nlgn2 Nlrc4 Nmnat1 Nod1 Nol12 Nono Nop53 Notch1 Npl Nt5c Ntrk1 Nudt14 Nufip1 Oip5 Olfml2a Olfml2b Pacsin3 Padi6
Pafah1b1 Pafah1b3 Pak2 Pals1 Parp1 Pcna Pcyt1a Pdcd6 Pdzd7 Pdzk1 Peak1 Pex11b Pex14 Pgam2 Phc2 Phykpl Pik3ap1 Pkd2l1 Pld6 Plekha3 Plin5 Plk4 Pllp Plxna2 Pm20d2
Pmel Pnma5 Pnpt1 Polg2 Pou2f3 Ppcs Ppfibp2 Ppm1h Ppp1r13l Ppp5c Prdm6 Prdx6 Prkd1 Prmt5 Prnp Prpf3 Prpf31 Psat1 Psmc6 Psph Ptk6 Ptprg Ptprm Pycard Rab11fip2
Rab9b Rabac1 Rad52 Rag1 Rassf3 Rb1 Rbks Rbpms2 Relb Rgmb Rig1 Rilpl2 Riox2 Ripk1 Ripk2 Rnasek Rnf17 Rnf20 Rnf31 Rnf41 Rnf5 Ropn1l Rpia Rprd1a Rprd1b
Rrm2b Ruvbl2 Ryr2 S100a16 S100a4 Sack1a Sacs Samhd1 Sav1 Schip1 Scube1 Scube3 Sdcbp2 Sephs1 Septin1 Septin12 Setx Sf1 Sh3gl3 Shkbp1 Siah1 Siral2 Ski Slamf1 Slbp
Slc25a13 Slc2a1 Slc30a7 Slc40a1 Slc9a1 Smad3 Smad4 Smad6 Snrnp200 Snrpa Snx1 Snx16 Snx33 Snx8 Snx9 Sod1 Sohlh1 Sox10 Sp1 Spata24 Spg11 Sptbn5 Srr St8sia3 Stac3
Stat3 Stc1 Stil Sting1 Stk4 Stx1a Sult4a1 Sumf1 Sumf2 Sun1 Sun2 Supv3l1 Syn1 Syne1 Syt14 Syt16 Taf5 Tardbp Tat Tbk1 Tdh Tdo2 Tert Tfap2e Tfg
Tfrc Tgfbi Thap4 Tigit Timm8a1 Tirap Tlr1 Tlr10 Tlr6 Tm6sf2 Tmem115 Tmem38a Tmem79 Tmx2 Tnf Tnfaip1 Tnfaip3 Tnfsf18 Tnpo3 Tns2 Topbp1 Tor2a Tp63 Tpcn1 Tpcn2
Tpk1 Traf1 Traf2 Traf3 Traf4 Traf5 Trex1 Trim21 Trim27 Trim29 Trim32 Trim34 Trim55 Trim6 Trim66 Trim68 Trim72 Triml2 Trip13 Trmt10c Trpa1 Trpv3 Trpv4 Tssk4 Ttr
Tubg1 Tyr Tyrobp Tyrp1 Tysnd1 Ubash3b Ubqln2 Ubqln4 Uck2 Upp1 Upp2 Ush1g Usp2 Usp4 Vac14 Vasp Vps9d1 Vstm2a Vwa1 Vwa2 Was Wnt3a Wrap53 Wrnip1 Wtap
Xrcc4 Xrn2 Yipf6 Ywhab Ywhag Ywhah Ywhaq Zbtb16 Zbtb48 Zbtb7b Zbtb9 Zcchc17 Zfp212 Znf48 Znhit6 Znrd2

Genes annotated directly: enables, ISS; ISO (30):
- Hnrnpu (heterogeneous nuclear ribonucleoprotein U)
- Cldn19 (claudin 19)
- Aldh7a1 (aldehyde dehydrogenase 7 family, member A1)
- Cs (citrate synthase)
- Kcnk2 (potassium two pore domain channel subfamily K member 2)
- Opn1mw (opsin 1, medium wave sensitive)
- Defb1 (defensin beta 1)
- Hacl1 (2-hydroxyacyl-CoA lyase 1)
- Acadsb (acyl-CoA dehydrogenase, short/branched chain)
- Cldn16 (claudin 16)
- Kcnk13 (potassium two pore domain channel subfamily K member 13)
- Atxn3 (ataxin 3)
- Slc9a3 (solute carrier family 9 member A3)
- Nt5c2 (5'-nucleotidase, cytosolic II)
- Rab3ip (RAB3A interacting protein)
- Apoe (apolipoprotein E)
- Slc16a2 (solute carrier family 16 member 2)
- Tgfb3 (transforming growth factor, beta 3)
- Dhrs4 (dehydrogenase/reductase 4)
- Gad1 (glutamate decarboxylase 1)
- Taldo1 (transaldolase 1)
- Abcg4 (ATP binding cassette subfamily G member 4)
- Hspb1 (heat shock protein family B (small) member 1)
- Hpca (hippocalcin)
- Cldn11 (claudin 11)
- Atl3 (atlastin GTPase 3)
- Ceacam16 (CEA cell adhesion molecule 16, tectorial membrane component)
- Acadvl (acyl-CoA dehydrogenase, very long chain)
- Nudt21 (nudix hydrolase 21)
- Atl1 (atlastin GTPase 1)

Genes annotated directly: enables, IEA (17):
Prps1l3 AABR07055527.1 Heyl Linc00176 Tmem38b Bloc1s6 Myh14 Cebpa Zkscan1 Cep57 Prps1l1 AABR07031491.2 Myh13 Myh7b Myh3 Myh15 Mzf1

Genes annotated directly: enables, ISS; IEA; ISO (20):
Mstn Snca Tor1a Casq1 Sanbr Hmgcs2 Hadh Ccdc61 Kcnk1 Cldn1 Prkn Mlc1 Srpx2 Cybrd1 Kcnk12 Cldn3 Oat Slc39a4 Slc16a7 Fbp1

Genes annotated directly: enables, ISS (5):
- Rdh16 (retinol dehydrogenase 16)
- Cldn5 (claudin 5)
- Atp5if1 (ATP synthase inhibitory factor subunit 1)
- Cldn7 (claudin 7)
- Gpx3 (glutathione peroxidase 3)

Shown not to apply (2):
- Rit2 (Ras-like without CAAX 2): enables, ISO
- Ly6g5b : enables, ISO

GO term: identical protein binding
Binding to an identical protein or proteins.
Identifier: GO:0042802
Synonyms: isoform-specific homophilic binding
Parent terms: is a protein binding
Child terms with annotated genes: protein homodimerization activity (744)
